# hindlimb paralysis

Organism: Rattus norvegicus
Source: Rat Genome Database, Mammalian Phenotype annotations

severe or complete loss of power of voluntary movement in the muscles of the hindlimb through injury or disease of it or its nerve supply

Genes whose perturbation gives this phenotype (1):
- Atm (ATM serine/threonine kinase): PMID:27895165; PMID:28007901

Identifier: MP:0000755
Synonyms: hind limb paralysis
Parent terms: is a limb paralysis
